Organism: Candida albicans SC5314
Source: Gene Ontology annotations
Aspect: molecular function
Evidence codes: IBA biological aspect of ancestor

Genes annotated directly (1):
- CDC21: enables, IBA

GO term: thymidylate synthase activity
Catalysis of the reaction: 5,10-methylenetetrahydrofolate + dUMP = 7,8-dihydrofolate + thymidylate.
Identifier: GO:0004799
Parent terms: is a 5,10-methylenetetrahydrofolate-dependent methyltransferase activity
